Organism: Gallus gallus
Source: Gene Ontology annotations
Aspect: molecular function
Evidence codes: IBA biological aspect of ancestor

Genes annotated directly (1):
- RAG1 (recombination activating 1): contributes to, IBA

GO term: double-stranded DNA endonuclease activity
Catalysis of the hydrolysis of ester linkages within a double-stranded DNA molecule by creating internal breaks.
Identifier: GO:1990238
Synonyms: double-stranded DNA endodeoxyribonuclease activity
Parent terms: is a DNA endonuclease activity; is a hydrolase activity, acting on ester bonds
